Organism: Caenorhabditis elegans
Source: Gene Ontology annotations
Aspect: biological process
Evidence codes: IGI genetic interaction; IMP mutant phenotype

Genes annotated directly (16):
- rnf-5 (E3 ubiquitin ligase rnf-5;RING finger protein 5;RING-type E3 ubiquitin transferase): involved in, IGI with ccdc-55 PMID:22285439; IMP PMID:22285439
- bir-1 (Chromosomal passenger complex protein bir-1): involved in, IMP PMID:12682297
- pak-1 (Serine/threonine-protein kinase pak-1): involved in, IMP PMID:19023419
- nuo-1 (NADH dehydrogenase): involved in, IMP PMID:11410594
- dgn-1 (Dystroglycan 1): involved in, IMP PMID:16611689
- git-1 (Arf-GAP domain-containing protein): involved in, IMP PMID:19023419
- tin-9.2 (Mitochondrial import inner membrane translocase subunit Tim10B): involved in, IMP PMID:15485840
- cle-1 (Collagen alpha-1(XVIII) chain;Endostatin domain-containing protein;Fibronectin type-III domain-containing protein): involved in, IMP PMID:11257122
- max-2 (Serine/threonine-protein kinase max-2;non-specific serine/threonine protein kinase): involved in, IGI with pak-1 PMID:19023419; IGI with git-1 PMID:19023419; IGI with pix-1 PMID:19023419
- mig-5 (Segment polarity protein dishevelled homolog mig-5): involved in, IMP PMID:16899238
- ten-1 (EGF-like domain-containing protein;Teneurin-1;Tox-GHH domain-containing protein): involved in, IMP PMID:15936327
- rnf-121 (E3 ubiquitin ligase rnf-121): involved in, IGI with ccdc-55 PMID:22285439; IMP PMID:22285439
- atp-2 (ATP synthase subunit beta, mitochondrial): involved in, IMP PMID:11410594
- pix-1 (SH3 domain-containing protein): involved in, IMP PMID:19023419
- ccdc-55 (Nuclear speckle splicing regulatory protein 1 homolog): involved in, IGI with rnf-5 PMID:22285439; IGI with rnf-121 PMID:22285439; IMP (occurs in distal tip cell) PMID:22285439
- unc-129 (BMP-like protein unc-129): involved in, IMP PMID:19169249

GO term: inductive cell migration
Migration of a cell in a multicellular organism that, having changed its location, is required to induce normal properties in one or more cells at its new location. An example of this would be the distal tip cells of Caenorhabditis elegans.
Identifier: GO:0040039
Parent terms: is a cell migration
